# positive regulation of smooth muscle cell differentiation

Organism: Homo sapiens
Source: Gene Ontology annotations
Aspect: biological process
Evidence codes: IDA direct assay; IEA electronic annotation; IMP mutant phenotype; ISS sequence or structural similarity

Any process that activates or increases the frequency, rate or extent of smooth muscle cell differentiation.

Genes annotated directly (10):
- PIAS1 (protein inhibitor of activated STAT 1): involved in, IEA
- OLFM2 (olfactomedin 2): involved in, IMP PMID:25298399
- MIR22 (microRNA 22): involved in, ISS
- NOTCH4 (notch receptor 4): involved in, IDA PMID:18239137
- SIRT1 (sirtuin 1): involved in, IEA
- SMARCD3 (SWI/SNF related BAF chromatin remodeling complex subunit D3): involved in, IEA
- NOTCH1 (notch receptor 1): involved in, IDA PMID:18239137; IEA
- MIR34A (microRNA 34a): involved in, IDA PMID:25526086
- NOTCH2 (notch receptor 2): involved in, IDA PMID:18239137; IEA
- MYOCD (myocardin): involved in, IDA PMID:18451334

Further genes annotated to more specific terms (14):
CTH EFEMP2 ENG GPER1 KIT MIR1-1 MIR125B1 MIR140 MIR145 MIR18A MIR21 MIR424 SHH SOD2

Identifier: GO:0051152
Synonyms: up regulation of smooth muscle cell differentiation; up-regulation of smooth muscle cell differentiation; upregulation of smooth muscle cell differentiation
Parent terms: is a positive regulation of muscle cell differentiation; is a regulation of smooth muscle cell differentiation
Regulates: positively regulates smooth muscle cell differentiation
Child terms with annotated genes: positive regulation of vascular associated smooth muscle cell differentiation (13); positive regulation of ureter smooth muscle cell differentiation (1); positive regulation of kidney smooth muscle cell differentiation (1)
